# cardiac left ventricle morphogenesis

Organism: Homo sapiens
Source: miEAA, miRPathDB GO Biological process mature

microRNAs (8):
hsa-miR-182-5p, hsa-miR-449a, hsa-miR-146a-5p, hsa-miR-204-5p, hsa-miR-34c-5p, hsa-miR-5701, hsa-miR-18a-5p, hsa-miR-145-5p
